Organism: Homo sapiens
Source: Alliance of Genome Resources disease annotations
Evidence codes: IEA electronic annotation

Associated genes (1):
- COMP (cartilage oligomeric matrix protein): implicated via orthology, IEA based on Comp (Mmu)

Further genes annotated to more specific terms (7):
- CANT1 (calcium activated nucleotidase 1)
- COL2A1 (collagen type II alpha 1 chain)
- COL9A1 (collagen type IX alpha 1 chain)
- COL9A2 (collagen type IX alpha 2 chain)
- COL9A3 (collagen type IX alpha 3 chain)
- MATN3 (matrilin 3)
- SLC26A2 (solute carrier family 26 member 2)

Disease: multiple epiphyseal dysplasia
An osteochondrodysplasia that has material basis in defective cartilage mineralization into bone which results in irregular ossification centers of the located in hip or located in knee. The disease has symptom fatigue, has symptom joint pain.
Identifier: DOID:12721
Synonyms: epiphyseal dysplasia; MED; polyepiphyseal dysplasia
Parent terms: is a osteochondrodysplasia
Child terms with annotated genes: multiple epiphyseal dysplasia 5 (1); multiple epiphyseal dysplasia 4 (1); multiple epiphyseal dysplasia 7 (1); multiple epiphyseal dysplasia 1 (1); multiple epiphyseal dysplasia due to collagen 9 anomaly (3); multiple epiphyseal dysplasia with myopia and deafness (1)
